Organism: Homo sapiens
Source: Harmonizome dataset Klijn et al., Nat. Biotechnol., 2015 Cell Line Gene Expression Profiles
Set type: cell line
Association: gene-cell line associations by differential expression of gene across cell lines
Measurement: gene expression by RNA-seq

High expression (1082):
GLIPR2, MSMP, DCTN3, CCDC107, CRISPLD2, CIMIP2B, FAM219A, RPP25L, ATOSB, GBA2, LOC730098, TESK1, DNAJB5, TMEM8B, CREB3, GALT, NPR2, SPAG8, MIR4667, CLTA, HINT2, ARHGEF39, MCRIP1, RGP1, PIGO,
TLN1, FANCG, RUSC2, RNF38, ATG14, DCAF5, METRNL, NUDT2, SIGMAR1, PINK1, L3HYPDH, STOML2, FAAP100, MFAP2, FTSJ1, DCBLD1, VCP, MUL1, GPR135, TPM2, SLC38A10, RFNG, OXLD1, COMMD6, MARVELD1,
AP5S1, CIDECP1, P3H4, ANAPC11, IL11RA, SLC38A12, RTL8A, HPS6, ZNF517, OGFOD3, NT5C, ATG9A, ZNF319, RASAL2-AS1, CSNK1D, ARRDC1-AS1, CHMP6, URGCP-MRPS24, MRPS24, RTL8C, PTK7, MGAT1, GPS1, RXRB, LOC283788,
MAVS, IL11, HGS, COG1, MXRA7, HEG1, RECK, LOC100130027, CLN5, LEMD2, ZBTB22, COMMD5, SF3B5, NPLOC4, TANC2, PRKCA, TBC1D25, GNE, TMEM234, B4GALT7, KCTD2, YIF1A, CYB561A3, SLC66A2, SLC12A8,
WDR45, KTN1-AS1, RSPH3, CUTA, TMEM63B, MAF1, NREP, ARL16, DBNL, PORCN, EXOC7, BCL7C, PXDC1, MARCKS, C11orf68, MAN1B1, RING1, FLRT1, DAGLB, SAP30BP, LLGL1, KLF12, ZSWIM8-AS1, URGCP, MXD4,
SGSH, MAP7D1, AZIN2, PDLIM7, C1orf122, PCNX1, PMM1, TMEM14B, TOM1, MAP1LC3A, RECQL5, GPAA1, COL9A2, TEN1, EXT1, ZFYVE26, TIGD5, VTI1B, BACE1-AS, EXD2, FAM3A, CCDC85B, TRAPPC5, GPATCH3, WBP1L,
PGS1, ZSWIM8, PRAF2, PALLD, PEX39, STAC2, ZFTRAF1, FN3KRP, PDE4DIP, SCAND1, NDST1, SLC39A13, TMUB2, DNAJC30, PSMA3-AS1, MAP3K3, ZACN, ASPSCR1, GOPC, ST6GALNAC6, RRAS, FOSL2, TPRA1, CYBC1, SLC33A2,
TADA3, KCTD11, NXN, CTSF, ENGASE, B3GNT9, TRAPPC1, SUSD6, WFDC3, C6orf47, ARL4D, GPN2, COL5A1, SYT15, ZFPL1, MRPL14, NAA38, TMEM42, LOC100506321, TEPSIN, MIR762, PSKH1, MOB2, LCAT, TSSC4,
RETREG2, TFE3, GALK1, BMP1, MEA1, VPS28, LRRC41, INKA2, NRBP1, ARHGDIA, PHF1, DNAPTP3, STK16, MN1, TEF, BAD, RIC8A, SUFU, CEMIP, SCG5, TACO1, ELK1, AP2A1, VPS25, PPP2R5B,
TCTA, BACE1, ATF6B, TEN1-CDK3, ZBTB25, MIR4687, SKIC2, DNASE1L1, LRRC74BNL, WDR45B, FBF1, RUNX2, TMEM14C, SMPD1, ZC3H3, ZFP41, NAA30, WHR1, BSDC1, ZNF785, MIB2, STC2, COL7A1, SURF4, MYH11,
UBTD1, SLC5A2, PODNL1, ARHGAP31, STOML1, FBXO34, FHOD1, THAP7-AS1, SLC12A4, ZNF76, NOTUM, EBF4, ROMO1, OTUD5, WDR13, SH3BP4, SLC16A3, TRADD, JKAMP, TAF10, ZNF688, CEBPB, LMF2, ZSCAN16-AS1, ARFGAP1,
VKORC1, TMEM185A, RNF215, SPACA6, ABL1, PPP1R18, MTLN, USP36, SYNJ2BP-COX16, JMJD6, ACOT8, CD151, NAT9, DNAJB2, MRTFA, TMEM94, LOC100506518, YIPF3, WNT5B, SIDT2, FTH1, ATOH8, FBXL9P, CSF1R, WBP2,
LHB, ANKRD13C-DT, PHAF1, HSF1, NDST2, ARL10, ACTR1A, DGCR6L, UCHL3, TAX1BP3, RAB11FIP5, SLC25A6, SPRYD3, CANT1, CARD19, H6PD, P3H1, CD99L2, ENPP1, MGAT5B, HMGXB3, TMEM138, CHLSN, ZDHHC16, GAS6,
SNX12, COX16, SOWAHD, BABAM2, RUSF1, SIRT3, WBP1, GASK1B, KCTD12, IPO13, SERPINE1, BNIP3, CHPF, FOXP4, GBF1, NARF, KIAA2013, AHRR, SPOCK1, AMZ2, TIMP2, RPTOR, PEX6, MT1F, MAX,
MIR4749, CHURC1-FNTB, B4GALT2, POFUT4, STIM1, LOC100506753, AP2M1, CD14, SERTAD1, PTGFRN, SPNS1, SLC10A3, ZNF358, ACTN1, P4HA2, JUN, RIN3, SPON2, DGCR2, PAPLN, ATXN1, HSD17B1, DSE, MYLK-AS1, FKRP,
EXOC3-AS1, SIRT7, CITED2, NCBP2AS2, TBC1D10B, PDE5A, PTDSS2, ZNF34, EVI5L, PRR5L, CNN1, IL17RA, DPM3, MEGF8, FIS1, FZD2, DNAJB12, CTHRC1, SNAPC1, ATRAID, CCM2, SLC38A7, VPS9D1, LHPP, LY6K,
DYSF, BET1L, PEDS1, NDUFAF8, SHARPIN, PDE6G, MRPL38, NR1H2, CYB561D1, GRINA, STX5, TMEM115, GPR137, PTRH1, SLC22A4, BACC1, ZDHHC24, TMEM222, LRRC14, MYORG, COL1A1, STRA13, STARD4-AS1, KIAA0930, RNF181,
COPZ2, SHROOM1, PEA15, ZNF646, B3GNT4, OSTF1, NELFE, ZDHHC1, PCAT6, RGS12, METTL23, JOSD2, ZNF408, TOLLIP, TMEM260, NUCB1, TJAP1, PLA2G15, FCHSD1, ZC3H7B, EHD2, LOC100287837, CCDC71L, SCO2, LGALS3BP,
AP5Z1, GTPBP2, PEX16, PLEKHG4, KIAA1614, NFKBIL1, STARD3, TSPYL4, COA3, RABAC1, THRA, C8orf82, CIAO2B, NRSN2, ZNF668, LOC100128105, KLHL22, ZNF70, IER5L, CDC42EP1, TMEM127, ATP8B5P, ZNF514, C6orf89, SNHG19,
ACTR1B, ATP6V1D, UXT-AS1, MIR210HG, ANKRD13C, RNF7, CCDC80, CCDC137, IQSEC2, NCDN, B3GALT4, CHST12, MIR497HG, GYS1, DNAH17, TMEM256, MMP19, FBXL3, P2RX5-TAX1BP3, MIR4641, FBXL15, ZBTB1, XKR8, PEMT, ZDHHC8,
FAM50A, IL20RB, PCNX4, NKIRAS2, MAN2B2, NDUFB2-AS1, LINC01023, SIX5, SEPTIN9, SYNJ2, IKBKG, EXOSC6, ERI3, HPS1, UNK, ZBTB4, ERICH6, ARF5, LOC100652768, MIEF2, CYB5R3, RASD2, FBXW4, SLC35A2, MZT2B,
MYLK, BAIAP2, QPCTL, SNX21, UBAP1, TIGD6, CMC4, RETREG3, TBC1D10A, FITM2, EOLA2, GOSR2, KIAA0513, PLOD2, CD72, SYCE1L, SLC35H1, LOC399900, ZCCHC14, YIPF2, CTIF, SCAF1, CTBP1-DT, RTL8B, TMEM129,
ZNF593, LRFN3, AJUBA, FKBP10, TMEM208, LOC646903, KTN1, GSDMD, KHDC1, SNTA1, P4HB, FKBP9, UBE2D1, DUOX1, CERCAM, GFOD2, FHL3, CHST15, CD2BP2, KCND1, LOC100507156, FAM229B, CPLANE2, CD99, LAMTOR1,
ADCK5, TUBGCP2, SBNO2, BIN1, JRK, MRC2, DLGAP4, LRPAP1, KRT10, ZMIZ1, ZFAND2B, NATD1, SLC35B2, ID3, TZMP1, HHIPL2, PLD2, LOC646999, BLOC1S4, PTPN21, COPS9, RAB5C, MARCHF3, LOC100288181, FJX1,
CAMK2A, RDH11, MEX3B, GUK1, ADAMTS6, ARFRP1, FUT8-AS1, KLC4, FAM89B, DENND2B, CLTCL1, NDUFB2, LMAN2L, ZNF599, CREB3L1, KCTD17, INO80B-WBP1, CTSW, MTG1, KIF13A, NMRK1, TRIM39-RPP21, HCG18, ADCY10P1, POMZP3,
ARAF, TMEM256-PLSCR3, CMTM3, GABARAP, CUL7, SH3BGRL3, PIGT, BBLN, FNTB, DAPK3, NEXN-AS1, CDIPT, MTCH1, GGA3, GNPTG, ASB1, MT1X, UROD, SLC35F6, TMEM44, EMC3, TSPAN4, ZER1, TPBG, MICAL2,
SNX33, PPP2R3A, LIN37, DXO, PLEKHM2, PHPT1, PLEKHG3, SIPA1L1, CIDEC, CAGE1, TPST2, TUBA4A, TMEM91, KRT10-AS1, IL17RC, EEF1D, SSC5D, AKR7A2, ETNK2, WTIP, LOC730183, AMZ2P1, INAFM1, CHID1, CDK16,
LARP6, SDF4, ALKBH5, ZNF32, EVA1B, ZNF771, MOB3C, CAMTA2, TSPAN10, NAPRT, AMPD2, MIR4800, AKIP1, LINC00910, TSPAN17, TBC1D16, NAGK, BOC, TBC1D22A, GARIN5A, ARMC9, KLF7, CDK3, CEBPD, POMGNT1,
WDR81, MRPL43, WWC3, MBTPS1, PLEKHG4B, CTNS, B4GALT1, AGTRAP, LOXL2, TMEM200B, PGRMC2, FHIP2B, TGFB2, GTPBP6, PIK3CD, UFSP1, UQCC5, RNASEK-C17orf49, POLR2J4, TBCD, TTLL11, ADM, ACTR10, RNASEH2C, URM1,
ZNF707, ULK1, MAGED2, MTFR1L, TCEAL3, OLFML2A, FOXO3, DMWD, GSDME, ZFP36L1, FHOD3, SPEG, ASAP1, CDRT4, SIPA1L2, ABHD16A, HEBP2, RPP21, ELFN2, GPC1, EDF1, FBXO32, UBQLN2, PI4K2A, COQ4,
EXT2, EMC10, ILK, SLC39A7, PNRC1, IL10RB, PPP1R3F, BAK1, DNLZ, TMEM43, ATP6V0D1, NCKAP5L, PRICKLE2, SMAD7, NAGLU, CD24, NIM1K, NOTCH2, MT1E, SMO, SLC31A2, CCNQ, ESS2, ABI3BP, PPARD,
TVP23C-CDRT4, SOCS3, DNTTIP1, PCED1A, PYCR3, MANBAL, GGT7, IDH3G, TMEM134, WFS1, NQO1, TRIM66, PAQR7, CMTR1, LOC171391, DRAP1, LINC01278, ORMDL3, ST3GAL3, VPS51, GABBR1, SELENOW, PNPLA3, SERTAD3, ARHGEF17,
CLN8, RHOB, SLC37A2, LAGE3, BRMS1, FBXW5, STX1B, FAM174A, ATE1OSP, VSIR, KIRREL3, EIF3F, PDZD11, GXYLT2, LOC100507507, TMEM86B, GNA12, MRPL12, SELENOM, DNAJC4, MYLK4, LINC01560, APBB3, NINL, TMEM250,
UBE2O, TMEM101, AMIGO2, RHBDF2, KLHL21, B3GALT6, ABCC10, TYMP, KDM5C, GPR176, LTBP2, PGAP3, CTSA, NOSIP, MYCBP2, LINC00674, UXT, HDAC6, NR1D1, PEX10, RHOG, SAMTOR, CRELD1, HTR7P1, SLC38A6,
TMED9, CA9, ZNF623, ELP5, RASIP1, MROH1, TBC1D20, PPP1R27, SHISA4, MAP7D3, PSMD3, TMEM184B, FAM120C, PPP1R11, TMEM203, CNPY3, LOC100507316, NFYA, WIPF2, SZRD1, TMEM45A, TRIM8, IGFBP7, ARHGAP1, CDR2L,
CD101, ORAI3, HEATR6, MAEA, FLNC, TEAD3, SLC66A1, NRXN2, AGPAT1, HOMER3, TGFBI, LMCD1, SLC39A9, PCYT2, NEU1, LFNG, AXL, SZT2, ZFAND3, NDRG1, CHCHD5, DUBR, LOC100294362, ERGIC3, LMO7,
SEMA7A, ZSCAN31, CARS2, CYTH1, FBN1, LOC100288152, CD68, TNFRSF12A, NAT14, RIN2, ACO1, MIR3936HG, IRS1, TIMM8B, NAV1, ITPRIP, DUSP14, MIR4743, YPEL3, FBXO31, CTU2, SLC35E2A, NPC1, TRPC4AP, SMIM29,
IER3, RNF216, MMP14, SMIM26, MPDU1, SNX17, ZHX3, SNHG11, TMEM179B, RBCK1, FRMD6, ADAMTSL4, CC2D1B, IGF2R, WDTC1, GABPB1-IT1, HLA-J, CTDP1, ZBTB17, MCAM, GTF2H5, SERPINH1, ANKRD52, DHRSX, LRRC27,
FSTL1, TRIM52-AS1, USB1, FAAP20, GGCX, ATG2A, STX4, EMD, CASKIN2, PFKFB4, PLSCR3, AKT1S1, ALG12, LOC646471, DERL2, EPHB2, LOC100289361, MAFG, PRSS23, ADGRB2, MYH9, ZNF446, CAPZB, YKT6, GLT8D2,
SAP30L, VESTAR, SLC29A3, PCDHB14, FGFR1, ABTB1, TOB2P1, NT5C3B, GRN, AAMP, BCAS3, MPV17, ARG2, PEX14, VAC14, MARK4, PAM, TMEM150A, SCAMP1-AS1, C1R, TRIM65, PCDHGA10, UBOX5, LITATS1, MIR4647,
QSOX1, WIPI2, LINC03124, ARMH4, PXMP2, SPHK1, HLA-E, ZFYVE27, HECTD3, ARLN, DUSP8, COX7A2, GPANK1, PEF1, KRABD4, FAHD2A, LAMA2, MECP2, OST4, MIR564, ABLIM3, LINC00673, IRF2BP1, TOR1A, KRABD2,
ERCC2, GNL1, VAMP5, ZNF133, AIG1, MED18, IFI27L2, GPR39, HLA-L, TPGS1, TP53INP2, CYTH2, SNHG5, G6PD, GJC2, MIR4754, LMAN2, COL12A1, COL6A2, COASY, SNPH, IFT27, DDX42, TSC22D2, NBPF10,
BEST1, RNASEK, MGARP, STX8, CCDC167, BLOC1S3, HEXD, KIAA0319L, LRRC45, MGST3, PAX6, PPP3CA-DT, CAMKK1, MFSD1, PPFIA4, ZDHHC4, TBC1D13, SECTM1, VPS4A, PCDHB10, ATP2B1-AS1, ABCF3, LRRC24, CDK9, TIAM2,
ZNF513, NFE2, LOC100506922, MTCP1, MIR671, DMAC1, RTL6

Low expression (516):
CEP20, CRBN, RASSF3, TRNT1, CCT8, ZNF101, CFAP298, SF3B1, ACACA, IVD, EXOSC10, GDPGP1, CRLF3, NSRP1, NUP35, MPHOSPH10, SUZ12, NIF3L1, KNSTRN, CCDC121, PARPBP, STRBP, NOPCHAP1, RAB11A, POC1B,
EXOC6, PMCH, CEBPZ, NUP107, LRPPRC, MASTL, BLTP3A, NSUN6, GOSR1, GPN3, ZNF670, GSPT1, PDSS1, SCARNA10, ALG6, LRRC8B, GPHRA, DEPDC4, TOP1, ZNF273, SSX2IP, RHPN1-AS1, RNF32, LIN9, DCLRE1A,
CGREF1, SCAPER, ZC3H15, RFK, CDK2, MIS18A, MIR548D1, MIR600HG, SNORD20, PTCD3, PPP1CC, EXOSC8, CHEK2, DBF4, HSPA14, NSUN4, LEAP2, TIPIN, MATR3, TBK1, B3GNT2, HMGB1, MRPL42, PPIG, TMEM135,
SUV39H2, SASS6, PNPT1, PSMG1, TTC13, SIMC1, LRRC8D, RSRC1, CEP44, GRIN3A, DHX15, RMI2, TMPO, SARNP, WRAP53, CDC123, WDR12, ANAPC7, ZNF678, MDM2, ZWILCH, FANCI, TAOK1, FOXN2, TADA1,
ATAD5, NSUN3, SNORA53, RBM34, EZH2, YEATS4, TRMT10C, RFC3, QTRT2, RMND5B, POLR3K, SRSF7, FCGBP, NUFIP2, SMC6, CCT2, SCYL3, NOP58, PPAT, LMBR1, TM7SF3, NEDD1, TPK1, GOLPH3L, PSMA4,
RAD51AP1, KNTC1, SKP1P2, CDC7, DCLRE1C, LCLAT1, OBI1, NSL1, SNORD42B, EFCAB5, PDE8B, ZCCHC10, RSL1D1, UTP15, MTRF1, METTL25, CBX2, NDC1, CWC22, LCTL, NAA16, BUB1B, GTPBP4, ANKS1B, NAA25,
ARPP19, SKIC8, CBX3, SELENOI, ZNF200, AQR, ETFA, ZNF207, SNORD103A, CPAP, UBE2N, PRPF40A, PAPOLA, CAMKMT, HMMR, USP7, GLMN, WDR43, NAA15, WAC, NUP205, TRAPPC13, VRK1, BLM, SAXO6,
SRSF3, TOPBP1, SGO1, COIL, MTPAP, GSTCD, TMEM253, MTND2P28, CHAC2, CFAP221, RPAP3, FAM86B3P, NUF2, ZNF786, CCNB3, RAD51, CCDC112, USP15, SLF1, RPS26, KHK, METAP2, ULK3, RPEL1, MDH1,
SVIP, ZNF589, GNL3, IQCB1, AAGAB, STXBP5L, RFC5, SPAG5, NAA50, FBXO22-AS1, FBXO22, SSB, PRC1-AS1, CCDC138, AMD1, LIPT1, PFKFB1, HAUS8, METTL4, NCAPG2, PRC1, FAM120A2P, ATL2, CELF3, RNF138P1, CLPX,
IARS2, LARP4, RAD54B, FANCL, INTS6, PRPF18, ENOPH1, SMARCA5, CENPU, PPP6R3, CAND1, THUMPD2, ZDHHC11, ESPL1, UPB1, FASTKD3, RRN3, KIF14, TSNAX, UBA3, VDAC3, AIMP1, RBBP8, MSH2, ZNF92,
PAXIP1-AS2, DHX9, KIF15, CCNB2, MOB4, MRPS31, SPICE1, MCM10, MIR573, YME1L1, ZNF684, CASP3, DLD, DDX1, TUBGCP4, NUSAP1, KLHL26, MTMR6, BRCA2, LIN52, SNRPA1, PPCDC, PIH1D2, CALM1, MLLT10,
PLK4, PRIM1, SGO2, MRPS35, EIF4E, OSBPL9, RPS6KA5, NIPA1, RSRC2, ACSM3, USP16, NT5DC2, PRDX3, ACRV1, WBP11, SSH2, PAICS, DEPDC1B, TCAIM, DDIAS, WDR75, AATF, NHLRC3, RRM1, ANP32A,
PSPC1, NEK2, MT-ATP6, MAST1, ANP32AP1, ALG1L2, ORC2, L2HGDH, BRIX1, SNORA41, SNORD4A, HEATR1, MCM6, RAN, AOX2P, C1D, EPRS1, SUZ12P1, RACGAP1, NUDT5, GDI2, RHOT1, ACYP1, ZNF799, NEMP1,
CYB5R5, THOC1, ACTL6A, KIRREL2, KIN, KANSL2, INTS7, CACYBP, CCT4, CCDC66, HNF1A, CPSF2, DCAF1, GPD1L, FASTKD2, FAM217B, FANCM, SNORD18A, C5orf34, GCFC2, PCNA, MTF2, NAE1, RAD51C, PPHLN1,
MRPL3, RBM45, RAD18, ZNF195, PGGT1B, ZNF143, TYW5, VPS29, NUP133, ZNF680, HAUS2, MRPS5, THAP9, SLC25A40, ESCO2, IPO8, HIGD1B, KIF5B, ZNF700, SRP9, LINS1, TIMCC, PTGES3, FNTA, COG2,
DDX46, CENPC, TFB2M, XPO1, SELENOF, SRSF1, FIRRM, HSPD1, CHEK1, SACM1L, FERRY3, TEFM, FH, GTF2H2, NEIL3, POLQ, CUL1, CCDC59, CDC42SE2, GMNN, SNRPD1, SLC25A23, GTF2H2C_2, THAP5, NACA,
MT-ND5, GTF2H3, RRP1B, LEO1, FBXL22, UTP20, CCNH, MT-ATP8, ZNF774, POFUT3, NLGN3, CTDSPL2, PRELID3B, ZFAND6, TDG, MAK16, FRG1, HNRNPA1P10, LOC283335, DNA2, FASTKD1, HP11026, PCNP, MRPL39, INTS13,
USP1, CCDC77, UFSP2, DDX55, HELB, NAPG, CHAF1B, MICU2, DNTTIP2, PPP2R2A, CEP83, UBE2T, SWSAP1, SELENOK, GTF3C3, TTC3P1, SNORD6, ALG5, LOC732360, DLG2, SLC46A3, CDK8, NUDT15, ETNK1, SBNO1,
SNORD74, HNRNPA2B1, ZNF233, ABHD18, CHRNA5, OIP5, MYLIP, U2AF1, LOC100506606, ATP5F1B, SNORD31, POLD3, POLR1B, ACADM, SNORD30, NOSTRIN, SNORD22, PRG4, NUP37, SNORD19B, GGNBP2, RBM25, CPSF3, TRAPPC10, MIR548AA1,
CIPC, C2CD5, DAP3, MRPL19, PUM3, LRRC37A4P, DNAJC10, MARCHF7, PRPF38B, NPM1, ECT2, ERI2, NEK4, BARD1, NUP58, AMH, ANAPC4, WDR36, RBM17, MT-ND6, CHRNA3, SNX4, PLPBP, ORC4, NSUN2,
BUB1, TRMT10A, UTP6, G2E3, TMEM182, CNBP, RNA28S5, OLMALINC, PWP1, HIBCH, CDC25A, NUCLEOLIN, E2F6, ACRBP, UCHL5

Gene list: SCC-9
disease: squamous cell carcinoma (Cell Line Ontology, CLO_0008969)
